LC4-1
Homo sapiens, Harmonizome dataset COSMIC Cell Line Gene CNV Profiles

B-precursor acute lymphoblastic leukemia cell line. (BRENDA Tissue and Enzyme Source Ontology, BTO_0004945)

Set type: cell line
Association: gene-cell line associations by copy number variation of gene across cell lines
Measurement: copy number variation by microarray

Low copy number (41):
SLC24A2, C9orf72, IFNK, EQTN, MOB3B, REXO6P, MIR4473, LRRC19, TEK, PLAA, CAAP1, IFT74, MLLT3, MIR4474, MIR491, SNORA30, LINGO2, LOC100506422, TUSC1, FOCAD, HACD4, IFNB1, IFNW1, IZUMO3, IFNA21,
IFNA4, IFNA17, IFNA16, IFNA7, IFNA10, IFNA14, IFNA22P, IFNA5, ELAVL2, KLHL9, IFNA6, IFNA13, IFNA2, IFNA8, IFNA1, IFNE
